Organism: Candida tropicalis MYA-3404
Source: Gene Ontology annotations
Aspect: molecular function
Evidence codes: IEA electronic annotation

Genes annotated directly: enables, IEA (38):
- DIT2 (putative cytochrome)
- ERG5 (C-22 sterol desaturase)
- CTRG_06042 (protein disulfide isomerase)
- CTRG_03115 (cytochrome P450)
- GRX3 (monothiol glutaredoxin)
- CTRG_04173 (monothiol glutaredoxin)
- ALK2 (Alk2p)
- CTRG_03724 (uncharacterized protein)
- CTRG_01060 (uncharacterized protein)
- CTRG_04432 (uncharacterized protein)
- CYC1 (cytochrome c)
- CTRG_01824 (uncharacterized protein)
- SDH2 (succinate dehydrogenase iron-sulfur protein subunit)
- CTRG_05431 (uncharacterized protein)
- CTRG_03930 (uncharacterized protein)
- CTRG_02725 (uncharacterized protein)
- CTRG_02680 (glutathione-disulfide reductase)
- CTRG_02659 (uncharacterized protein)
- ALK6 (Alk6p)
- CTRG_03760 (uncharacterized protein)
- CTRG_05900 (uncharacterized protein)
- ALK8 (Alk8p)
- CTRG_01263 (succinate dehydrogenase cytochrome b subunit SDH3)
- YAH1 (adrenodoxin)
- RLI1 (Fe-S cluster-binding ribosome biosynthesis protein)
- CYB5 (Cyb5p)
- CTRG_03114 (cytochrome P450)
- ERG11 (sterol 14-demethylase)
- PDI1 (protein disulfide isomerase)
- CTRG_05824 (uncharacterized protein)
- CTRG_02400 (uncharacterized protein)
- TRX1 (thioredoxin)
- TRX2 (Trx2p)
- GRX1 (Grx1p)
- TTR1 (dithiol glutaredoxin)
- CTRG_03245 (uncharacterized protein)
- CYT1 (ubiquinol--cytochrome-c reductase catalytic subunit)
- CTRG_05073 (uncharacterized protein)

Further genes annotated to more specific terms (18):
ALI1, CTRG_02762, COX6, COX8, CTRG_05841, COX5, COX9, FESUR1, COX4, COX13, CTRG_01700, RIP1, QCR9, QCR8, CTRG_05195, QCR7, CTRG_05312, CTRG_05349

GO term: electron transfer activity
A molecular function representing the directed movement of electrons from one molecular entity to another, typically mediated by electron carriers or acceptors, resulting in the transfer of energy and/or the reduction-oxidation (redox) transformation of chemical species. This activity is fundamental to various biological processes, including cellular respiration and photosynthesis, as well as numerous enzymatic reactions involved in metabolic pathways.
Identifier: GO:0009055
Parent terms: is a molecular_function
Child terms with annotated genes: cytochrome-c oxidase activity (10); electron-transferring-flavoprotein dehydrogenase activity (1); quinol-cytochrome-c reductase activity (4); NADH dehydrogenase (ubiquinone) activity (6)
